Organism: Homo sapiens
Source: Enrichr library DepMap WG CRISPR Screens Sanger CellLines 2019
Set type: genes whose CRISPR knockout reduces the fitness of a cancer cell line
Resource: https://depmap.org/

Genes (277):
BIRC6, SUZ12, H3-3B, LIN28B, CTPS1, ANP32B, CIMAP3, ADH5, POFUT4, COG4, COP1, PSMD8, ZNF429, WWTR1, GOT2, TCERG1, GJD3, HGS, PIGH, ZNF706, LIAS, SCG5, ZNF486, BDNF, AGR3,
PIK3CA, TMEM167A, HMGN5, FNBP4, GMNN, MCTP1, LGALS9, MLST8, FAM91A1, PKN2, HNRNPA2B1, ACIN1, METTL15, AGL, ZNF681, PDAP1, CHRFAM7A, IER3IP1, HSP90AB1, FAM25A, HEATR3, PPP2R2A, CYP2C18, TRIM49, ABCA9,
PPP1R15B, RPRD1B, CIRSR, STAT1, SLC35A3, DPPA3, MRGPRX3, LIN7C, ARID4B, PRB1, CCDC90B, VPS37A, JMJD6, VPS53, VPS4A, ZNF441, FAIM, C6orf62, COX6A1, SFTA2, UQCRH, HEXIM1, CENPT, SEC24B, PLA2G10,
RNF4, DNAJA1, PRKRA, UBE2S, LOC101059918, POTEG, STARD7, RAP1A, TVP23B, KIAA1143, FCGR1A, FAR2, BMF, TDO2, PPP2R3C, TMTC3, STAM, DMRTC1, EAF1, HSD17B4, PIGY, PRDX3, CAND1, CCNB1, CLTRN,
SNAP23, HGF, CRISP2, SKA3, CKS2, SOCS5, CERT1, FAS, FAAP24, TRIM37, ELP2, ARL15, PAGE5, RIOK3, SLC25A38, SLF1, PA2G4, MGAT4A, GYPE, MCMDC2, ACTB, BCAP29, CYP4Z1, MRPS18A, WDR46,
ZFX, CWF19L2, DCTN4, ARPC3, FOXP2, NME2, KDM2A, FTSJ3, ATP5PB, KRTAP9-2, BDP1, PPRC1, TYW5, DSG2, ANLN, TRPM7, NDE1, YY1, PARP14, VN1R1, COG8, RILP, PEX11B, FGFR2, RPAIN,
YWHAE, KCTD9, LGALS9C, ZNF98, KIFC1, PNISR, GON4L, PTBP1, LCE5A, C5orf15, MICOS10, ZNF148, MRPS25, NFKBIE, ZMAT2, TTC19, SPATA4, ZC3H13, CHMP5, ARHGAP11A, CAD, ERVV-1, CXCL11, CENATAC, LLPH,
AMY1B, YIPF5, ILK, GOLT1B, PYURF, RAD9A, ADAR, DNAJC9, APIP, NUDCD1, ISY1-RAB43, RFC1, CDK12, ATP6V0D2, OSBP, RAB6A, TCEAL7, ITPA, SLC4A7, KXD1, ANXA13, CCDC51, USP8, BRI3, DRD5,
AK2, EAPP, KANSL1, TEKT4, H2AC12, ACOX1, RPGRIP1L, BPNT2, BRD7, ZNF85, DDX3X, ACVR2A, QRSL1, ZNF93, NSUN7, UGT1A9, SFSWAP, HSBP1, PRP4K, CCDC152, SLC25A26, PPP2R5E, PAPOLA, INTS5, RANBP2,
IGLON5, DDA1, CCNE1, DNAJB4, MRPL47, HYDIN, PSMC5, SLF2, RHOA, ZNF729, H2BC5, EIF4G2, GPX4, ARID2, ACSL4, TSLIG2, MRGPRX1, GLE1, PPP1R14B, ZBTB12, GSTA5, IPO7, COG3, JUN, PEX6,
INTS12, AMD1, TLK2, TACC3, RBM48, VPS52, ZZZ3, UMPS, NUP58, CMC1, ABCD1, CLGN, CIAO2A, SPAG5, TBCC, TRMT11, CDCA5, SPOPL, CD2AP, COXFA4, EPOP, KIF20A, MRPL41, CLK1, BORA,
METTL4, MRPL43

Set: JIMT-1
